Organism: Xenopus laevis
Source: Alliance of Genome Resources disease annotations
Evidence codes: IEA electronic annotation

Associated genes (2):
- cert1.L (ceramide transporter 1 homeolog): implicated via orthology, IEA based on CERT1 (Hsa)
- cert1.S (ceramide transporter 1 S homeolog): implicated via orthology, IEA based on CERT1 (Hsa)

Disease: autosomal dominant intellectual developmental disorder 34
An autosomal dominant intellectual developmental disorder that has material basis in an autosomal dominant mutation of the CERT1 gene on chromosome 5q13.3.
Identifier: DOID:0070064
Synonyms: autosomal dominant mental retardation 34; autosomal dominant non-syndromic intellectual disability 34; CERTRA syndrome; intellectual disability, autosomal dominant 34; MRD34; NEDHSF
Parent terms: is a autosomal dominant intellectual developmental disorder
